Phenotype: Non-infectious meningitis
Species: Homo sapiens
Database: Human Phenotype Ontology gene annotations
Description: Inflammation of the layers of tissue that cover the brain and spinal cord (meninges) and of the fluid-filled space between the meninges (subarachnoid space) when it is caused by disorders that are not infections or by drugs or vaccines.
Identifier: HP:0033430
Synonyms: Aseptic meningitis
Parent terms: is a Neuroinflammation

Genes with this phenotype in their diseases (19):
- CCR1 (C-C motif chemokine receptor 1): Behçet disease (ORPHA:117, occasional)
- IFNGR1 (interferon gamma receptor 1): Behçet disease (ORPHA:117, occasional)
- KLRC4 (killer cell lectin like receptor C4): Behçet disease (ORPHA:117, occasional)
- IL6 (interleukin 6): Systemic-onset juvenile idiopathic arthritis (ORPHA:85414, occasional)
- IL23R (interleukin 23 receptor): Behçet disease (ORPHA:117, occasional)
- MIF (macrophage migration inhibitory factor): Systemic-onset juvenile idiopathic arthritis (ORPHA:85414, occasional)
- C4A (complement C4A (Chido/Rodgers blood group)): Behçet disease (ORPHA:117, occasional)
- HLA-DRB1 (major histocompatibility complex, class II, DR beta 1): Systemic-onset juvenile idiopathic arthritis (ORPHA:85414, occasional)
- MEFV (MEFV innate immunity regulator, pyrin): Behçet disease (ORPHA:117, occasional)
- IL12A (interleukin 12A): Behçet disease (ORPHA:117, occasional)
- FAS (Fas cell surface death receptor): Behçet disease (ORPHA:117, occasional)
- LACC1 (laccase domain multifunctional purine nucleosidase 1): Systemic-onset juvenile idiopathic arthritis (ORPHA:85414, occasional)
- UBAC2 (UBA domain containing 2): Behçet disease (ORPHA:117, occasional)
- TLR4 (toll like receptor 4): Behçet disease (ORPHA:117, occasional)
- IL12A-AS1 (IL12A antisense RNA 1): Behçet disease (ORPHA:117, occasional)
- HLA-B (major histocompatibility complex, class I, B): Behçet disease (ORPHA:117, occasional)
- ERAP1 (endoplasmic reticulum aminopeptidase 1): Behçet disease (ORPHA:117, occasional)
- IL10 (interleukin 10): Behçet disease (ORPHA:117, occasional)
- STAT4 (signal transducer and activator of transcription 4): Behçet disease (ORPHA:117, occasional)
